Gene list: Like-Sm (LSM) domain
Species: Homo sapiens
Database: Harmonizome dataset InterPro Predicted Protein Domain Annotations
Link: https://www.ebi.ac.uk/interpro/entry/IPR010920
Set type: protein domain
Association: protein-protein domain associations by sequence similarity to domain signatures
Measurement: association by computational motif search

Genes (22):
- ATXN2 (ataxin 2)
- LSM1 (LSM1 homolog, mRNA degradation associated)
- LSM10 (LSM10, U7 small nuclear RNA associated)
- LSM11 (LSM11, U7 small nuclear RNA associated)
- LSM14A (LSM14A mRNA processing body assembly factor)
- LSM14B (LSM family member 14B)
- LSM2 (LSM2 homolog, U6 small nuclear RNA and mRNA degradation associated)
- LSM3 (LSM3 homolog, U6 small nuclear RNA and mRNA degradation associated)
- LSM4 (LSM4 homolog, U6 small nuclear RNA and mRNA degradation associated)
- LSM5 (LSM5 homolog, U6 small nuclear RNA and mRNA degradation associated)
- LSM6 (LSM6 homolog, U6 small nuclear RNA and mRNA degradation associated)
- LSM7 (LSM7 homolog, U6 small nuclear RNA and mRNA degradation associated)
- LSM8 (LSM8 homolog, U6 small nuclear RNA associated)
- NAA38 (N-alpha-acetyltransferase 38, NatC auxiliary subunit)
- SNRPB (small nuclear ribonucleoprotein polypeptides B and B1)
- SNRPD1 (small nuclear ribonucleoprotein D1 polypeptide)
- SNRPD2 (small nuclear ribonucleoprotein D2 polypeptide)
- SNRPD3 (small nuclear ribonucleoprotein D3 polypeptide)
- SNRPE (small nuclear ribonucleoprotein polypeptide E)
- SNRPF (small nuclear ribonucleoprotein polypeptide F)
- SNRPG (small nuclear ribonucleoprotein polypeptide G)
- SNRPN (small nuclear ribonucleoprotein polypeptide N)
